# PMC9526237-mmc2.xlsx-down C Vs N-Unnamed 36

Organism: Homo sapiens
Source: Enrichr library Rummagene signatures
Set type: gene sets mined from supplementary tables of open-access papers
Resource: https://rummagene.com/

Labelled down (167):
SMARCC1, TSN, ZEB1, BTBD7, BPTF, KANSL1, GOLPH3, RANBP17, CTAGE9, RSBN1L, SBNO1, ATAD2B, RUFY2, CRAMP1, PLPP1, ARHGAP32, VCAN, RNF19A, ZNF292, TNFRSF1A, NIPBL, NUP205, CANX, SLTM, SH3GLB1,
GSAP, RPS6KC1, DAP3, PPA2, PTPRG, SGCD, RANBP2, PRKD3, AP3S2, FAM53B, ZMYM4, CDK11B, SLC12A2, KDM5B, ADAMTS9, KIAA0586, ERCC6L2, ATIC, RHOT1, POLR3GL, GARNL3, ESYT1, SLC30A7, SCYL2, PTBP2,
DNA2, PALS1, MRPL30, CCAR1, DHX35, PTK2, ADGRL3, XPO1, RUFY3, CTAGE15, ICA1, SCAF8, RRAGB, KMO, KHDRBS1, SUPT20H, DENND4A, KIAA1958, GLRX3, TMX1, PIK3C3, KLHL8, PRR14L, ANKRD13C, ADAM10,
DNAH14, HFM1, SOX6, ADGRG2, UBR4, ZNF266, VIM, ZNF562, CTAGE6, TASOR2, CACNA1D, EPS15, ZC3H13, CNOT1, IPO11, CTAGE1, NVL, CD46, ACSS3, SYNCRIP, DIO2, PEX1, CDK11A, AMOT, TMEM184B,
WLS, ATXN3, ZFAND3, ANKS6, UMPS, SIRT1, RYK, SPIDR, CTAGE8, TPST1, KAT6B, FBXL17, CTAGE4, BCLAF3, HP1BP3, VRK2, UBQLN1, KIF20B, SCAMP1, MDN1, ZNF800, MAP3K4, ZNF250, BARD1, TIA1,
HERC1, ARHGAP19, ATXN10, MIA2, NIPSNAP2, USP48, GOLGA4, SMAD2, SMO, TCF12, PRUNE1, DNAAF4, PTGR1, XRN1, GTF2I, PGR, TEX9, ZNF561, ITGB8, ALDH7A1, ZC3H12C, PLCB1, SDK1, ERI3, PCCA,
VIRMA, HYCC1, TMEM209, ALG8, SRSF4, RPS6KA5, PSEN1, POLK, ARMC9, ELP2, SETBP1, HOOK3, FBXW4, ILKAP, KCNIP4, SLX4IP, ATRX

Study: PMC9526237
